ZNF581 (zinc finger protein 581)
Homo sapiens, ChEA3, ARCHS4 co-expression library

Content: the 300 genes whose expression follows the factor's most closely across public RNA-seq samples

Co-expressed genes (300):
RPS5, RPL18, RPL29, RPS15, RPL8, MRPL12, SNRPB, SLC25A6, RPS10, POP7, RPLP0, NOB1, RPS9, EIF3G, TIMM13, RPL10, RPSA, RPS13, NHP2, IMP3, RPL12, RPL15, AURKAIP1, NDUFB11, LYPLA2,
ADRM1, PPP4C, FAU, RPS2, MRPS24, MRPS2, C1QBP, NPM3, JAGN1, EIF3F, RPL7A, PRELID1, AHCY, RPL10A, SRM, APRT, MRPL11, EMC6, LSM4, STOML2, NME2, IMPDH2, RPS2P5, RPL36, MRPS34,
PPP1CA, EEF1G, RPL3, RPL18A, SF3B5, LSM2, TUFM, HSD17B10, EIF4EBP1, LMAN2, WDR18, GRWD1, PSMD8, MTFP1, MRPL37, BCL2L12, PHB1, RPS3, EIF6, SNRPA, PQBP1, BTF3, SNAPC2, PHB2, APEX1,
RPS18, YIF1A, ALKBH7, EEF1D, MIIP, RPS19BP1, RPL27, CTBP2P8, CHCHD2, UBXN1, SSNA1, AP2S1, MRPL28, ARHGEF12, CCT4, UQCRC1, NACA, TIMM17B, DDT, SIVA1, PRPF31, EEF1B2, RPL13A, ZDHHC12, RPS19,
NUBP2, SNRPC, NOSIP, COX4I1, NDUFB10, FOXR1, MRPS26, POLR2E, PGAM1, TOMM22, MAD2L2, EIF3I, EIF3K, PSMA7, EIF3D, NDUFAB1, TMEM147, TOMM6, MRPL34, DTYMK, BRMS1, VDAC2, PRMT1, RNF126, AIP,
ZNF296, RPS11, SLC25A5, PRDX1, CLPP, RPS6, LSM10, SSR2, MIF, SEC13, RPS14, NOP16, MRPS12, RPL28, RPL32, EDF1, PGLS, PDCD2L, SNRPD2, COX5A, SNU13, ATIC, TARBP2, SCO2, MRPL43,
FARSA, ISOC2, MRPL38, ILF2, NTHL1, HNRNPF, ADSL, PRAMEF18, PSMB1, CCDC124, EXOSC5, ALG3, NDUFA11, GADD45GIP1, IMP4, MRPL41, MRPS15, ITPA, NME4, NTMT1, RNPS1, CDCA4, THOC3, ATP5MC2, RBM42,
POLR1D, CCDC86, RPLP2, CPNE1, DCTPP1, UQCRFS1, NSUN5, ABT1, RPL14, DGCR6L, IFRD2, SHISA5, MDH2, MRPL51, GNG5, PSMB3, RAN, GCHFR, B4GALT3, CYC1, DNPH1, RUVBL2, CDK2AP2, PRAMEF19, COPE,
ARMC6, GET3, GPX4, NLE1, RPUSD2, FRAT2, LSM7, HSPBP1, THOC6, CCT7, WDFY3, CSNK2B, MRPL21, COA4, RRP9, EGLN2, RPL9P8, PSMB7, MACF1, ELOF1, HDHD5, RPL5, POLD2, MYDGF, RAB34,
DDX49, TSSC4, ATG101, EEF1A1, MRPL55, CD320, RPS4X, RPS8, QARS, MRPL15, TRAPPC6A, CDC34, PAM16, SURF2, KHDC1L, CKS1B, SNRPD3, BABAM1, SLC25A1, SLC75A1, PIH1D1, RPUSD3, GEMIN7, NAA10, RNF181,
BANF1, PUF60, NUDC, SERTAD3, CNN2, RPS23, UXT, CTU2, TRMT112, PRDX4, GAPDH, SNRNP40, NAXE, SCAND1, CCT3, TALDO1, SAE1, TEAD4, MLST8, BAK1, MYBL2, RFXANK, PSMD4, EIF3H, ARL6IP4,
MRPL2, SHMT2, OIP5, MDK, EIF3L, MRPL9, SOX15, THAP11, UBA52, NOP53, DDX39A, PRMT5, NXT1, LAGE3, IPO4, ATP9A, CDC20, PCBP1, PDCL3, TRAF2, ARHGAP21, MZT2B, PUSL1, MTX1, MCRS1
